alkaptonuria
Rattus norvegicus, Alliance of Genome Resources disease annotations

An amino acid metabolic disorder that involves phenylalanine and tyrosine metabolism with the accumulation of homogentisic acid, a toxic tyrosine byproduct.

Identifier: DOID:9270
Synonyms: AKU; Alcaptonuria; Alcaptonurias; HGD-RELATED CONDITION; homogentisate 1,2-dioxygenase deficiency; Homogentisic Acid Oxidase Deficiency
Parent terms: is a amino acid metabolic disorder
Evidence codes: IEA electronic annotation

Associated genes (1):
- Hgd (homogentisate 1, 2-dioxygenase): implicated via orthology, IEA based on HGD (Hsa), Hgd (Dme), Hgd (Mmu)
